microRNA set: NUP37
Species: Homo sapiens
Database: miEAA, NPInter mature

microRNAs (6):
- hsa-miR-1197
- hsa-miR-132-3p
- hsa-miR-144-3p
- hsa-miR-193b-3p
- hsa-miR-199b-5p
- hsa-miR-212-5p
